hypothalamus medial zone tuberal area
Mus musculus, Alliance of Genome Resources curated wild-type expression

Identifier: EMAPA:35420
Parent terms: part of hypothalamus medial zone
Child terms with annotated genes: ventromedial hypothalamic nucleus (63)
Aspect: anatomical structure

Genes expressed here (2):
- Mecp2 (methyl CpG binding protein 2): (TS27, RNA in situ) PMID:15780747
- Plp1 (proteolipid protein (myelin) 1): (TS27, RNA in situ) PMID:7869079

Further genes annotated to more specific terms (63):
- Abtb2 (ankyrin repeat and BTB domain containing 2)
- Adam11 (a disintegrin and metallopeptidase domain 11)
- Ahi1 (Abelson helper integration site 1)
- Atp9b (ATPase, class II, type 9B)
- Atrnl1 (attractin like 1)
- Bsg (basigin)
- Camk1g (calcium/calmodulin-dependent protein kinase I gamma)
- Cbln1 (cerebellin 1 precursor protein)
- Cbln2 (cerebellin 2 precursor protein)
- Cckar (cholecystokinin A receptor)
- Cited1 (Cbp/p300-interacting transactivator with Glu/Asp-rich carboxy-terminal domain 1)
- Cntn5 (contactin 5)
- Cntn6 (contactin 6)
- Crhr2 (corticotropin releasing hormone receptor 2)
- Dmrtb1 (DMRT-like family B with proline-rich C-terminal, 1)
- Efna5 (ephrin A5)
- Epha5 (Eph receptor A5)
- Esr1 (estrogen receptor 1 (alpha))
- Fam237a (family with sequence similarity 237, member A)
- Flt3 (FMS-like tyrosine kinase 3)
- Gad1 (glutamate decarboxylase 1)
- Gpr155 (G protein-coupled receptor 155)
- Gpr26 (G protein-coupled receptor 26)
- Gzmk (granzyme K)
- Herc2 (HECT and RLD domain containing E3 ubiquitin protein ligase 2)
- Hip1r (huntingtin interacting protein 1 related)
- Hrk (harakiri, BCL2 interacting protein (contains only BH3 domain))
- Kcnip1 (Kv channel-interacting protein 1)
- Kcnip2 (Kv channel-interacting protein 2)
- Kcnip3 (Kv channel interacting protein 3, calsenilin)
- Kcnip4 (Kv channel interacting protein 4)
- Lepr (leptin receptor)
- Lingo1 (leucine rich repeat and Ig domain containing 1)
- Lmo4 (LIM domain only 4)
- Lsamp (limbic system-associated membrane protein)
- Manf (mesencephalic astrocyte-derived neurotrophic factor)
- Mc3r (melanocortin 3 receptor)
- Med1 (mediator complex subunit 1)
- Ndn (necdin, MAGE family member)
- Nexmif (neurite extension and migration factor)
- Nkx1-2 (NK1 homeobox 2)
- Npy (neuropeptide Y)
- Nr0b1 (nuclear receptor subfamily 0, group B, member 1)
- Nrip1 (nuclear receptor interacting protein 1)
- Olfm1 (olfactomedin 1)
- Pgr (progesterone receptor)
- Plagl1 (pleiomorphic adenoma gene-like 1)
- Pou3f1 (POU domain, class 3, transcription factor 1)
- Pou3f3 (POU domain, class 3, transcription factor 3)
- Prmt8 (protein arginine N-methyltransferase 8)
- Prox1 (prospero homeobox 1)
- Rbfox3 (RNA binding protein, fox-1 homolog (C. elegans) 3)
- Scg5 (secretogranin V)
- Slc17a5 (solute carrier family 17 (anion/sugar transporter), member 5)
- Slc32a1 (solute carrier family 32 (GABA vesicular transporter), member 1)
- Sox3 (SRY (sex determining region Y)-box 3)
- Tafa1 (TAFA chemokine like family member 1)
- Tbx3 (T-box 3)
- Trerf1 (transcriptional regulating factor 1)
- Trim25 (tripartite motif-containing 25)
- Tub (TUB bipartite transcription factor)
- Usp8 (ubiquitin specific peptidase 8)
- Wfs1 (wolframin ER transmembrane glycoprotein)
